# autosomal dominant intellectual developmental disorder 65

Organism: Xenopus laevis
Source: Alliance of Genome Resources disease annotations
Evidence codes: IEA electronic annotation

An autosomal dominant intellectual developmental disorder characterized by delayed motor and speech acquisition, variably impaired intellectual development, and behavioral abnormalities that has material basis in heterozygous mutation in the KDM4B gene on chromosome 19p13.

Associated genes (1):
- kdm4b.L (lysine (K)-specific demethylase 4B L homeolog): implicated via orthology, IEA based on KDM4B (Hsa)

Identifier: DOID:0061038
Synonyms: autosomal dominant mental retardation 65; MRD65
Parent terms: is a autosomal dominant intellectual developmental disorder
